Organism: Sus scrofa
Source: Gene Ontology annotations
Aspect: biological process
Evidence codes: IEA electronic annotation

Genes annotated directly: involved in, IEA (8):
- SLC37A3 (solute carrier family 37 member 3)
- ATP8B1 (ATPase phospholipid transporting 8B1)
- ABCA3 (ATP binding cassette subfamily A member 3)
- CDC50A (cell division cycle 50 P4-ATPase accessory subunit A)
- ABCC3 (ATP binding cassette subfamily C member 3)
- ATRAID (all-trans retinoic acid induced differentiation factor)
- ABCC2 (ATP binding cassette subfamily C member 2)
- ABCA8 (ATP binding cassette subfamily A member 8)

GO term: xenobiotic transmembrane transport
The process in which a xenobiotic, a compound foreign to the organism exposed to it, is transported across a membrane. It may be synthesized by another organism (like ampicilin) or it can be a synthetic chemical.
Identifier: GO:0006855
Synonyms: drug membrane transport
Parent terms: is a xenobiotic transport; is a transmembrane transport
